Organism: Homo sapiens
Source: Probes & Drugs

Targets (7):
- ADRA2A (adrenoceptor alpha 2A): biochemical pActivity 8.85
- ADRB1 (adrenoceptor beta 1): biochemical pActivity 8.52
- ADRA1A (adrenoceptor alpha 1A): biochemical pActivity 7.05
- ADRA1B (adrenoceptor alpha 1B): biochemical pActivity 7.05
- ADRA2B (adrenoceptor alpha 2B): biochemical pActivity 8.85
- ADRA1D (adrenoceptor alpha 1D): biochemical pActivity 7.05
- ADRA2C (adrenoceptor alpha 2C): biochemical pActivity 8.85

Compound: PD243457
